# regulation of transport (GO:0051049)

Organism: Caenorhabditis elegans
Source: WormEnrichr library GO Biological Process GeneRIF Predicted zscore
Set type: genes predicted for the term from their co-expression with genes already linked to it

Genes (200):
aat-5, abts-3, acy-1, aex-3, amt-3, arcp-1, arrd-17, atgp-1, B0198.3, bam-2, bug-1, C03H5.6, C26D10.6, C34F6.10, cab-1, cah-6, cal-4, camt-1, ccb-1, cccp-1, cdka-1, ceh-18, cest-19, cfi-1, cha-1,
ckr-2, clh-2, clip-1, cmk-1, cpna-5, daf-5, dgk-1, dgk-3, dgk-5, DH11.5, dlk-1, dmsr-1, dmsr-8, dop-2, dop-5, dyc-1, dyn-1, eat-4, egl-10, egl-19, egl-2, egl-21, egl-8, exc-7, F10E7.9,
F19C6.3, F21D12.3, F28E10.1, F32B5.7, F54E4.3, F54G2.1, fmil-1, frm-3, frm-8, gar-1, gar-2, gbb-1, gbb-2, gfrl-1, glb-25, glc-3, gpa-7, gpcp-1, H01G02.3, H10E21.5, H11E01.3, hda-4, hif-1, hlh-30, ida-1,
ilcr-1, inx-1, jip-1, jnk-1, jph-1, K05F1.6, kcc-2, kcnl-1, kin-1, kin-2, kin-29, klp-4, kvs-3, lec-3, lev-10, lgc-39, lgc-50, lgc-56, lim-9, lin-14, lin-2, madd-4, marc-5, mec-1, mfsd-6,
mgl-2, mgl-3, mig-39, mpz-1, nca-2, ncs-2, ncx-4, nep-11, nep-2, nep-21, nep-26, nfki-1, nhr-1, nlg-1, nlp-14, nlp-8, npr-2, nrsn-1, nrx-1, nssp-70, olrn-1, pde-1, pde-3, pde-4, pdfr-1,
pghm-1, pitp-1, plc-1, pll-1, prhg-1, ptl-1, ptp-1, ptp-3, qui-1, rab-3, rbf-1, rgs-6, rhgf-1, rig-3, rimb-1, rpy-1, sad-1, saeg-1, seb-3, sem-4, shl-1, sipa-1, slo-1, slo-2, snt-1,
snt-4, sol-1, spv-1, sul-2, syd-1, T12A7.2, T13H5.1, T23F2.2, T28D6.4, T28D6.5, tag-180, tax-6, tbc-16, tmc-1, tom-1, tpa-1, trk-1, trp-1, trp-2, twk-2, ubc-17, unc-1, unc-10, unc-103, unc-104,
unc-13, unc-14, unc-18, unc-2, unc-31, unc-36, unc-41, unc-43, unc-49, unc-53, unc-58, unc-64, unc-7, unc-73, unc-77, unc-79, unc-80, unc-9, VM106R.1, W05H12.1, Y54G2A.26, Y64G10A.7, ZC581.9, zfh-2, ZK265.7
